# FOXA2 and FOXA3 transcription factor networks

Organism: Rattus norvegicus
Source: NCI-Nature Pathway Interaction Database, Enrichment Map gene sets
Note: members projected from human orthologs

Genes (39):
- Hnf4a (hepatocyte nuclear factor 4, alpha)
- Akt1 (AKT serine/threonine kinase 1)
- Pck1 (phosphoenolpyruvate carboxykinase 1)
- Hnf1a (HNF1 homeobox A)
- Sp1 (Sp1 transcription factor)
- Slc2a2 (solute carrier family 2 member 2)
- Hadh (hydroxyacyl-CoA dehydrogenase)
- G6pc1 (glucose-6-phosphatase catalytic subunit 1)
- Afp (alpha-fetoprotein)
- Dlk1 (delta like non-canonical Notch ligand 1)
- Cpt1c (carnitine palmitoyltransferase 1c)
- Aldob (aldolase, fructose-bisphosphate B)
- Ttr (transthyretin)
- Cpt1a (carnitine palmitoyltransferase 1A)
- Nf1 (neurofibromin 1)
- Foxa2 (forkhead box A2)
- Nkx2-1 (NK2 homeobox 1)
- F2 (coagulation factor II, thrombin)
- Nr3c1 (nuclear receptor subfamily 3, group C, member 1)
- Cebpa (CCAAT/enhancer binding protein alpha)
- Alb (albumin)
- Acadm (acyl-CoA dehydrogenase medium chain)
- Tat (tyrosine aminotransferase)
- Hmgcs1 (3-hydroxy-3-methylglutaryl-CoA synthase 1)
- Bdh1 (3-hydroxybutyrate dehydrogenase 1)
- Tfrc (transferrin receptor)
- Foxa1 (forkhead box A1)
- Cpt1b (carnitine palmitoyltransferase 1B)
- Pklr (pyruvate kinase L/R)
- Kcnj11 (potassium inwardly-rectifying channel, subfamily J, member 11)
- Ins2 (insulin 2)
- Abcc8 (ATP binding cassette subfamily C member 8)
- Acadvl (acyl-CoA dehydrogenase, very long chain)
- Creb1 (cAMP responsive element binding protein 1)
- Foxa3 (forkhead box A3)
- Cebpb (CCAAT/enhancer binding protein beta)
- Ucp2 (uncoupling protein 2)
- Gck (glucokinase)
- Igfbp1 (insulin-like growth factor binding protein 1)
